Organism: Homo sapiens
Source: GenCC gene-disease validity submissions

Genes (2):
- KRT5 (keratin 5): definitive (autosomal dominant, Ambry Genetics); strong (autosomal dominant, Genomics England PanelApp); supportive (autosomal dominant, Orphanet) PMID:20301543
- KRT14 (keratin 14): definitive (autosomal dominant, Ambry Genetics); strong (autosomal dominant, Genomics England PanelApp); supportive (autosomal dominant, Orphanet) PMID:20301543

Disease: epidermolysis bullosa simplex 1A, generalized severe
Identifier: MONDO:0007550
